GO term: GABA catabolic process
Species: Escherichia coli K-12
Database: Gene Ontology annotations
Description: The chemical reactions and pathways resulting in the breakdown of gamma-aminobutyric acid (GABA).
Identifier: GO:0009450
Synonyms: 4-aminobutanoate catabolic process; 4-aminobutanoate catabolism; 4-aminobutyrate catabolic process; 4-aminobutyrate catabolism; GABA catabolism; gamma-aminobutyric acid breakdown
Parent terms: is a amino acid catabolic process; is a non-proteinogenic amino acid catabolic process
Aspect: biological process
Evidence codes: IBA biological aspect of ancestor; IDA direct assay; IEA electronic annotation; IEP expression pattern; IMP mutant phenotype

Genes annotated directly (6):
- aldA (aldehyde dehydrogenase A): involved in, IBA
- gabD (succinate-semialdehyde dehydrogenase (NADP(+)) GabD): acts upstream of or within, IMP PMID:12446648; IMP PMID:374339; IMP PMID:7011797 | involved in, IDA PMID:7011797; IEA; IBA
- gabP (4-aminobutanoate:H(+) symporter): involved in, IEA
- gabT (4-aminobutyrate aminotransferase GabT): acts upstream of or within, IMP PMID:374339 | involved in, IBA; IEA
- puuE (4-aminobutyrate aminotransferase PuuE): involved in, IBA
- sad (succinate semialdehyde dehydrogenase (NAD(P)(+)) Sad): acts upstream of or within, IMP PMID:17873044; IEP PMID:7009588; IMP PMID:7011797 | involved in, IEA
